# syndrome

Organism: Caenorhabditis elegans
Source: Alliance of Genome Resources disease annotations
Further genes annotated only to more specific terms: 2035
Evidence codes: IEA electronic annotation

A disease characterized by a group of signs and symptoms that occur together and characterize a particular abnormality.

Associated genes (8):
- nrd-1 (CID domain-containing protein): implicated via orthology, IEA based on Isha (Dme)
- dhhc-4 (DHHC-types zinc finger protein;Palmitoyltransferase;Zinc finger DHHC domain-containing protein 4): implicated via orthology, IEA based on CG1407 (Dme)
- sbp-1 (Processed sterol regulatory element binding protein sbp-1): implicated via orthology, IEA based on SREBF2 (Hsa)
- mes-4 (Histone-lysine N-methyltransferase mes-4): implicated via orthology, IEA based on NSD (Dme)
- cdc-42 (Cell division control protein 42 homolog): implicated via orthology, IEA based on Cdc42 (Dme)
- dnsn-1 (Downstream Neighbor of SoN homolog): implicated via orthology, IEA based on hd (Dme)
- moma-1 (MICOS complex subunit MIC27): implicated via orthology, IEA based on Mic26-27 (Dme)
- rps-23 (Small ribosomal subunit protein uS12): implicated via orthology, IEA based on RpS23 (Dme)

Identifier: DOID:225
Synonyms: symptom cluster; symptom clusters; syndromes
Parent terms: is a disease
Child terms with annotated genes: restless legs syndrome (8); Stevens-Johnson syndrome (3); xeroderma pigmentosum (11); Asperger syndrome (1); Usher syndrome (7); Gitelman syndrome (4); Brugada syndrome (5); Sertoli cell-only syndrome (4); yellow nail syndrome (1); Donohue syndrome (1); Carney complex (5); Netherton syndrome (4); Weill-Marchesani syndrome (3); Barth syndrome (2); Liddle syndrome (12); Gamstorp-Wohlfart syndrome (1); visceral heterotaxy (20); Walker-Warburg syndrome (18); orofacial cleft (60); Seckel syndrome (7); Senior-Loken syndrome (5); asphyxiating thoracic dystrophy (13); Aicardi-Goutieres syndrome (7); oculocutaneous albinism (27); Rh deficiency syndrome (2); arterial tortuosity syndrome (1); Arts syndrome (3); Beare-Stevenson cutis gyrata syndrome (1); fetal alcohol syndrome (1); Birk-Barel syndrome (2); Bjornstad syndrome (1); Bowen-Conradi syndrome (1); branchiooculofacial syndrome (4); Brown-Vialetto-Van Laere syndrome (2); electroclinical syndrome (206); infancy electroclinical syndrome (11); ornithine translocase deficiency (1); deafness-dystonia-optic neuronopathy syndrome (2); ARC syndrome (2); Armfield syndrome (1); hydrolethalus syndrome (1); Ogden syndrome (1); short QT syndrome (4); multiple synostoses syndrome (1); Kahrizi syndrome (1); temtamy preaxial brachydactyly syndrome (1); urofacial syndrome (1); CHARGE syndrome (2); Perrault syndrome (8); Marshall-Smith syndrome (1); inclusion body myopathy with Paget disease of bone and frontotemporal dementia (8); IMAGe syndrome (1); Townes-Brocks syndrome (1); myelodysplastic syndrome (75); cerebellar ataxia, impaired intellectual development, and dysequilibrium syndrome (11); Omenn syndrome (1); Cogan syndrome (2); CREST syndrome (1); Adams-Oliver syndrome (5); Baraitser-Winter syndrome (4)
